Set: transcriptional repressor activity, RNA polymerase II transcription regulatory region sequence-specific binding (GO:0001227)
Species: Danio rerio
Database: FishEnrichr library GO Molecular Function 2018
Set type: genes annotated to a Gene Ontology molecular function

Genes (104):
bcl11aa, bcl11ab, bcl6ab, bcl6b, bhlhe40, bhlhe41, foxh1, foxk1, foxk2, gcfc2, helt, her1, her11, her12, her13, her15, her2, her4.1, her5, her7, her8, her8a, hes1, hes2, hes3,
hes4, hes6, hey1, hey2, heyl, hhex, hic1l, hivep1, irf2bp1, irf2bp2a, irf2bp2b, irf2bpl, irf4a, jarid2a, jarid2b, kdm4aa, kdm4ab, kdm4b, kdm4c, kdm5ba, kdm5bb, kdm5c, klf3, klf6a, max,
myef2, myt1a, myt1b, myt1la, nfil3, nfil3-2, nfil3-4, nfil3-5, nfil3-6, nfxl1, nr1d1, nr1d2b, nr1d4a, nr1d4b, paxbp1, pparaa, pparab, pparda, ppardb, pparg, prdm1a, prdm1c, prdm5, prox1a, prox2,
prox3, puraa, purab, purba, purbb, purg, rb1, rbl1, rbl2, rest, si:ch211-262e15, si:dkey-10f23, si:dkey-172o19, tcf21, tshz1, tshz2, tshz3a, tshz3b, vrtn, yy1a, yy1b, zbtb16a, zbtb32, zfpm1, zfpm2a,
zfpm2b, znf219, znf536, znf831
